Gene list: Mahvash disease
Species: Homo sapiens
Database: Enrichr library Rare Diseases AutoRIF ARCHS4 Predictions
Set type: genes associated with a disease
Resource: https://amp.pharm.mssm.edu/geneshot/

Genes (200):
A1CF, ABCB11, ABCB4, ABCG8, ACOT12, ACOX2, ACSM5, ACTN4, ADAM15, ADAM9, ADH1A, AFM, AGXT, AKR1C4, AKT1, ALB, ALDH4A1, AMBP, ANG, ANGPTL3, AOX1, APCS, APH1A, APOA5, APOC1,
APOC2, APOC3, APOC4-APOC2, APOH, ASGR2, ASL, ASPH, ATRN, BAAT, BHMT2, BLTP2, BOK, C1S, C3P1, C4A, C4B, C4BPA, C5, C6, C8A, C8B, C9, CAPN1, CAPN2, CAPNS1,
CAST, CD59, CDC50A, CERS2, CES1, CFB, CFH, CFHR1, CFHR2, CFHR3, CFHR4, CFHR5, CLPTM1, CLUH, CNOT12, COPG1, CPB2, CTNNA1, CYP2A6, CYP2C8, CYP2C9, CYP2D6, CYP2E1, CYP3A7, CYP4A11,
CYP4A22, CYP8B1, DPYS, EIF4G1, EPHX1, F11, F12, F13B, F2, F7, F9, FAM120A, FETUB, FGA, FGB, FGL1, FLII, FLNB, FMO3, FTCD, GANAB, GBP7, GC, GIPC1, GJB1,
GLYAT, GOLM2, GYS2, HAO1, HAO2, HDLBP, HGD, HP, HPD, HPN, HPR, HPX, HRG, HSD17B6, IL13RA1, INHBC, ITIH1, ITIH3, ITIH4, KDELR2, KNG1, KRT7, LMNA, LRRC59, MAT1A,
MBL2, MGAT4B, MTND4P20, MYO1B, MYO1C, MYOF, NAGLU, NDST1, NFE2L1, NIBAN2, NOMO1, NUCB1, ORM1, ORM2, OTC, P4HB, PAH, PC, PLG, PLGLB2, PLXNB2, PON1, POR, PROC, PRODH2,
PVR, PYGL, RAD23B, RARRES2, RBP4, RP4-608O15.3, RP5-966M1.6, RPN1, RXRA, S100A16, SAA4, SDC1, SEC61A1, SERINC2, SERPINA1, SERPINA4, SERPINC1, SGMS2, SLC10A1, SLC22A1, SLC22A7, SLC25A47, SLC27A2, SLC27A4, SLC2A2,
SLC38A3, SLC38A4, SLC39A7, SLC4A2, SLC7A2, SLCO1B1, SLCO1B3, SPINT2, SPR, SQSTM1, STEAP3, SURF4, TAT, TBC1D9B, TDO2, TMBIM1, TNFRSF12A, TPD52L2, UGT1A4, UGT2B4, UGT2B7, UROC1, VTN, ZBED10P, ZDHHC5
